Organism: Mus musculus
Source: MSigDB 2026.2.Mm, WikiPathways

Members (34):
Dld Pnpla2 Crat Gcdh Tpi1 Lipe Acadm Lipf Acsl6 Gk2 Acat1 Lpl Echs1 Eci1 Gpd2 Acadl Decr1 Acsl4 Cpt2 Chkb Hadhb Acads Hadha Gk Acsl1
Hadh Acadvl Acsl3 Lipc Slc25a20 Cpt1b Acsl5 Cpt1a Acss2

Gene list: WP_FATTY_ACID_BETA_OXIDATION
Fatty acid beta oxidation
Exact source: WP1269
